congenital myopathy 9A
Mus musculus, Alliance of Genome Resources disease annotations

A congenital myopathy that is characterized by neonatal hypotonia, poor feeding, fractures of the long bones, and respiratory insufficiency and that has material basis in homozygous mutation in the FXR1 gene on chromosome 3q28.

Identifier: DOID:0081343
Synonyms: CMYO9A; CMYP9A; congenital myopathy 9A with respiratory insufficiency and bone fractures; congenital myopathy with respiratory insufficiency and bone fractures; MYORIBF
Parent terms: is a autosomal recessive disease; is a congenital myopathy; is a respiratory failure; is a Bone Fractures
Evidence codes: IEA electronic annotation

Associated genes (1):
- Fxr1 (FMR1 autosomal homolog 1): implicated via orthology, IEA based on FXR1 (Hsa)
